Organism: Xenopus tropicalis
Source: Gene Ontology annotations
Aspect: biological process
Evidence codes: IBA biological aspect of ancestor; IEA electronic annotation; ISS sequence or structural similarity

Genes annotated directly (6):
- drc2 (dynein regulatory complex subunit 2): involved in, IBA
- rfx3 (regulatory factor X3): acts upstream of or within, ISS
- drc1 (dynein regulatory complex subunit 1): involved in, IBA
- efhc1 (EF-hand domain (C-terminal) containing 1): involved in, IBA
- dnaaf2 (dynein, axonemal, assembly factor 2): acts upstream of or within, IEA
- ccdc39 (coiled-coil domain 39 molecular ruler complex subunit): acts upstream of or within, ISS | involved in, IBA

Further genes annotated to more specific terms (52):
- armc2 (armadillo repeat containing 2)
- cep78 (centrosomal protein 78kDa)
- cfap107 (cilia and flagella associated protein 107)
- cfap157 (cilia and flagella associated protein 157)
- cfap206 (cilia and flagella associated protein 206)
- cfap43 (cilia and flagella associated protein 43)
- cfap44 (cilia and flagella associated protein 44)
- cfap46 (cilia and flagella associated protein 46)
- cfap47 (chromosome X open reading frame 22)
- cfap61 (cilia and flagella associated protein 61)
- cfap65 (cilia and flagella associated protein 65)
- cfap68 (cilia and flagella associated protein 68)
- dnaaf11 (dynein axonemal assembly factor 11)
- dnaaf6 (dynein axonemal assembly factor 6)
- dnah1 (dynein axonemal heavy chain 1)
- dnah12 (dynein, axonemal, heavy chain 12)
- dnai3 (dynein axonemal intermediate chain 3)
- drc4 (dynein regulatory complex subunit 4)
- drc7 (dynein regulatory complex subunit 7)
- ints13 (integrator complex subunit 13)
- iqcg (IQ motif containing G)
- iqub (IQ motif and ubiquitin domain containing)
- LOC100489248 (tubulin monoglycylase TTLL3)
- LOC100490189 (tubulin monoglycylase TTLL3)
- LOC100493511 (tubulin monoglycylase TTLL3)
- LOC100496251 (tubulin monoglycylase TTLL3)
- LOC101730880 (tubulin monoglycylase TTLL3)
- LOC101730911 (tubulin monoglycylase TTLL3)
- LOC101734221 (tubulin monoglycylase TTLL3)
- LOC105946870 (tubulin monoglycylase TTLL3)
- LOC105947023 (tubulin monoglycylase TTLL3)
- LOC116408257 (tubulin monoglycylase TTLL3-like)
- LOC116409496 (tubulin monoglycylase TTLL3-like)
- LOC116409788 (tubulin monoglycylase TTLL3-like)
- LOC116410516 (tubulin monoglycylase TTLL3-like)
- LOC116411000 (tubulin monoglycylase TTLL3-like)
- lztfl1 (leucine zipper transcription factor like 1)
- ropn1l (rhophilin associated tail protein 1-like)
- rsph6a (radial spoke head 6 homolog A)
- rsph9 (radial spoke head 9 homolog)
- spef2 (sperm flagellar 2)
- tekt1 (tektin 1)
- tekt2 (tektin 2)
- tekt3 (tektin 3)
- tekt4 (tektin 4)
- tpgs1 (tubulin polyglutamylase complex subunit 1)
- ttc12 (tetratricopeptide repeat domain 12)
- ttll1 (tubulin tyrosine ligase like 1)
- ttll3 (tubulin tyrosine ligase like 3)
- ttll5 (tubulin tyrosine ligase like 5)
- XB5950141 (uncharacterized XB5950141)
- yif1b (Yip1 interacting factor homolog B, membrane trafficking protein)

GO term: cilium-dependent cell motility
Cell motility due to the motion of one or more eukaryotic cilia. A eukaryotic cilium is a specialized organelle that consists of a filiform extrusion of the cell surface. Each cilium is bounded by an extrusion of the cytoplasmic (plasma) membrane, and contains a regular longitudinal array of microtubules, anchored basally in a centriole.
Identifier: GO:0060285
Synonyms: cilium cell motility; microtubule-based flagellar cell motility
Parent terms: is a cilium or flagellum-dependent cell motility
Child terms with annotated genes: flagellated sperm motility (44); cilium movement involved in cell motility (52)
